Breast_BernardPierrot_28genes_Tumors
Homo sapiens, GeneSigDB

Table 1b. Pearson's correlation between DNA copy number and gene expression for the genes of the minimal 8p region of amplification in tumors

Tissue: Breast
Study organism: Human
Platform: Affymetrix human genome U133 (HG-U133A and HG-133B)
Source paper: PMID 18757432, Table1b1

Genes (25):
- LETM2 (leucine zipper and EF-hand containing transmembrane protein 2)
- ADAM2 (ADAM metallopeptidase domain 2)
- EIF4EBP1 (eukaryotic translation initiation factor 4E binding protein 1)
- GOT1L1 (glutamic-oxaloacetic transaminase 1 like 1)
- BAG4 (BAG cochaperone 4)
- TM2D2 (TM2 domain containing 2)
- LSM1 (LSM1 homolog, mRNA degradation associated)
- PLPBP (pyridoxal phosphate binding protein)
- ADAM32 (ADAM metallopeptidase domain 32)
- NSD3 (nuclear receptor binding SET domain protein 3)
- ZNF703 (zinc finger protein 703)
- STAR (steroidogenic acute regulatory protein)
- ADAM9 (ADAM metallopeptidase domain 9)
- ADAM18 (ADAM metallopeptidase domain 18)
- ADGRA2 (adhesion G protein-coupled receptor A2)
- ADRB3 (adrenoceptor beta 3)
- TACC1 (transforming acidic coiled-coil containing protein 1)
- FGFR1 (fibroblast growth factor receptor 1)
- PLPP5 (phospholipid phosphatase 5)
- RAB11FIP1 (RAB11 family interacting protein 1)
- BRF2 (BRF2 general transcription factor IIIB subunit)
- PLEKHA2 (pleckstrin homology domain containing A2)
- DDHD2 (DDHD domain containing 2)
- ASH2L (ASH2 like, histone lysine methyltransferase complex subunit)
- HTRA4 (HtrA serine peptidase 4)
